Gene set: CHONDROSARCOMA CELL
Species: Homo sapiens
Database: Enrichr library TISSUES Curated 2025
Set type: genes or proteins expressed in a tissue or cell type
Resource: https://tissues.jensenlab.org/Search

Genes (41):
HNRNPC, QSOX1, XYLT2, SH3D19, SYTL3, NRDE2, TMEM119, PRMT2, RILPL1, NGRN, ITM2C, MORN2, PRRT3, ACOT12, SLC25A25, CDCA2, ARSJ, FAM13A, CCDC80, PXDN, DDX24, FOXD4, GALNT17, MCTS1, PAMR1,
CCT8, ARHGAP24, B4GALT2, ZNF211, PDZD11, NPTX1, GJC2, ZNF628, ETFA, CNMD, MINDY4, SERPINB6, RAP1B, HELQ, ZNF429, FOXF1
